ZNF674 human tf ARCHS4 coexpression
Homo sapiens, Enrichr library ARCHS4 TFs Coexp

Set type: genes whose expression correlates most with the named gene across public RNA-seq samples
Resource: http://amp.pharm.mssm.edu/archs4

Genes (299):
F2RL3, AFMID, SPACA6, KIR3DX1, RP11-570L14.1, ASB3, MYO15A, C4orf36, ZNF766, DISP2, OLAH, ZNF333, CTD-2554C21.2, PCDHB1, FAAP24, ZNF891, INO80C, ATP1A4, OLA1P2, GTF2IRD2, AP006285.2, ELOCP33, AL354828.2, OPA3, NRDE2,
CRYBB2P1, TMEM266, ABCB9, ZNF716, RP11-2I17.1, RP11-586D19.1, PCBD2, ZC3H8, AFG2A, GPR82, ZNF431, CEACAM22P, TAF8, AC010886.2, C2CD3, CNKSR3, YIPF4, ZNF273, CTC-281F24.3, DOCK8-AS1, PCDHA4, HELB, CFAP92, RP5-1000K24.2, AS3MT,
TMEM116, ADGRD2, ZNF556, LRRC36, NKAP, FAM177A1, AC156455.2, GSTO2, GNRHR2, AP5S1, AL365202.1, GEMIN6, ZBTB25, TSLIG3C, CA5B, MOGAT3, PLEKHD1, DRC8, LRRC74B, CNR2, USHBP1, RIMS2, PLIN5, BTBD7P1, MYCBPAP,
CDKL5, RP11-551L14.4, TMEM120B, ZNF713, KB-1980E6.2, HTN1, ZDHHC15, KCNG4, DZANK1, PRSS27, RP11-229P13.2, HCAR1, NOS2P3, ZNF419, STPG1, HYPK, WTIP, FBXO48, IFT22, ZNF99, LYPD5, XKR5, WFDC1, C2orf92, P2RX5-TAX1BP3,
CA5A, ZNF844, PDCD6IPP2, CTD-2026D20.3, OTUD6A, NOS1, ZNF829, LRMDA, MGAT4C, RP11-484L7.2, C1orf167, ZNF793, PDZD7, DPY19L1P1, PKD1L2, TMEM105, HMGB1P39, TRIM73, ZNF8, TMEM212, LRTOMT, KRTAP9-6, GABPB2, GALR1, RP11-111M22.2,
PGBD4, RP11-252A24.2, CYB5R5, ZNF527, RILPL1, RP11-77H9.1, ZNF788P, PRR19, MORN3, GYG2P1, TMEM192, ZNF554, ZNF726, PBOV1, PCDHGA6, HNRNPA1P54, SPATA6L, PIGP, ZNF320, CRX, GLB1L3, SLC9A4, ZNF70, SH2D6, ZNF471,
CCDC122, GTF2IP7, TARM1, SLC52A1, EFCAB3, MANSC1, RP11-617J18.1, HYKK, MDS2, ASPA, OPHN1, PTGES3L, RP11-566K19.12, SLC35E3, CMB9-22P13.1, SHOX, TMC7, PEX26, ZNF283, CCDC150, RP11-44D5.1, KCNE4, HERC2P8, CEACAM19, AP4S1,
OLA1P3, METTL2B, ANKRD62, ADAMTSL3, ALG11, ZNF665, LINC03042, CFAP74, DYDC1, XKR9, TCF23, ZNF583, ZNF382, LYRM7, SSTR2, NUGGC, ZNF850, DDX50P1, RP11-153M7.3, CACNG8, EFCAB11, KIF6, RP11-231P20.2, AC016712.1, BCAS4,
TPTE2P2, ARL16, EFCAB12, RGPD5, ZBTB8B, CFAP97D1, MPLKIP, XPNPEP3, TMEM68, CHRNA7, CFAP69, AC111200.2, PDE4C, PDE6A, TERB1, POLN, SPINK9, AC012454.4, MPV17L, PCDHGA8, SUZ12P1, RP11-15G8.1, AP006285.1, SLC24A4, LINC02210,
HAP1, SH2D3A, TMEM78, BNIP3P28, MAS1, RP11-286N22.8, RP1-76C18.1, ZNF506, ACTG1P9, VENTXP4, CCNB3P1, ZNF347, FAM228B, CATSPERG, SEPTIN14, NPFFR1, C5AR2, LHFPL5, SLC25A16, RP1-296G17.3, DAPK2, SPIRE2, AGO3, IZUMO2, KCTD19,
CTB-134H23.3, CATSPER2, TLCD2, YWHAQP5, ZNF814, ABC7-42404400C24.1, GSTT4, TRMT10B, TMEM213, AC110926.4, PAAF1, PPP5D1P, ZNF774, FTO, ZBTB8A, SLC36A2, AC073065.3, AP1S3, PSPN, WNT7A, ZNF835, EFCAB5, UBXN2A, SDCCAG8, ACKR2,
HERC2P5, CTD-2521M24.4, C2orf81, GVQW1, ZNF969P, ZNF26, MRPS17P1, CRPPA, ASB18, ALG14, OR7D2, RNFT2, MCF2L2, TOGARAM2, NMNAT1, WDPCP, RPS6KA5, SLFN12L, FAM221A, SLC26A8, TCEANC2, PCDHA9, LETM2, AMD1P4
